Organism: Drosophila melanogaster
Source: Gene Ontology annotations
Aspect: molecular function
Evidence codes: IDA direct assay; IMP mutant phenotype

Genes annotated directly (3):
- TyrRII: enables, IMP PMID:28279025
- Dop1R2: enables, IDA PMID:8656286
- TyrR: enables, IDA PMID:16274665; IDA PMID:23356740; IMP PMID:28279025

GO term: tyramine receptor activity
Combining with the biogenic amine tyramine to initiate a change in cell activity. Tyramine is a sympathomimetic amine derived from tyrosine with an action resembling that of epinephrine.
Identifier: GO:0008226
Parent terms: is a G protein-coupled amine receptor activity
